SRPK3 (SRSF protein kinase 3)
Homo sapiens, KEA3, HIPPIE library

Content: binding partners from HIPPIE

Interacting proteins (63):
BCAR1, BRIX1, CAND1, CCDC137, CCDC86, CDC40, CHTOP, DDX21, DDX54, DHX15, DHX9, EBNA1BP2, EXOSC1, EXOSC5, FBXO7, GAR1, GNL3, HNRNPM, HNRNPR, HSP90AA1, HSP90AB1, KRR1, LLPH, LUC7L, MAPK12,
MYBBP1A, NOC3L, NOP10, NOP2, NOP56, NUCLEOLIN, PCBP1, PDCD11, PHF5A, PRKRA, PRP4K, RBM34, RBM39, RBMX, RRP15, RRP1B, RSL1D1, SF3B4, SF3B5, SNRNP70, SNRPA, SNRPB, SNRPC, SNRPD1, SNU13,
SON, SREK1, SRPK1, SRPK3, SRRM1, SRRM2, SRSF1, SRSF3, SRSF4, SRSF6, STAU1, THRAP3, U2AF1
